# DNA-templated transcription, elongation (GO:0006354)

Organism: Caenorhabditis elegans
Source: WormEnrichr library Coexpression Predicted GO Biological Process 2018
Set type: genes predicted for the term from their co-expression with genes already linked to it

Genes (105):
alg-2, ani-1, apr-1, asd-1, aspm-1, bub-3, capg-1, capg-2, cdk-1, cdl-1, ced-9, crn-1, ctf-4, cya-1, cyb-1, cyk-4, ddx-17, div-1, dpy-28, drsh-1, dscc-1, dsh-2, efl-1, eftu-2, emb-5,
epg-2, ergo-1, flh-1, fzy-1, gfi-3, gon-4, hcf-1, hcp-6, hel-1, hlh-2, hsr-9, icp-1, isw-1, kle-2, knl-1, let-418, lex-1, lin-13, lin-35, lin-53, lin-54, lin-65, mcd-1, mcm-10, mcm-4,
mcm-7, mes-4, mis-12, mog-1, nasp-2, ndc-80, npp-10, npp-21, npp-3, npp-5, npp-8, nrde-3, panl-3, pcn-1, phf-10, pig-1, plk-1, pola-1, pole-1, pole-2, pri-1, prp-19, prp-8, rha-1, rnr-1,
rnr-2, rpa-1, rpa-2, scc-1, sdc-1, set-1, set-2, sftb-1, skp-1, smc-4, snfc-5, spdl-1, srrt-1, sur-2, swsn-2.2, syf-3, tam-1, tba-1, tim-1, tlf-1, tlk-1, top-2, ubq-1, ubr-5, ulp-2,
vrk-1, wdr-5.1, xpo-1, zen-4, zyg-12
